Relations of Homo sapiens MTF2 in MSigDB transcription factor motif sets, through Pathway Commons

MTF2 has its expression controlled by CEBPB; E2F1; E2F4; ELF2; HAND1; LEF1; MTF1; MYB; PAX4; POU1F1; RB1; SOX9; SP1; SP3; STAT4; STAT5A; TEAD1; TFDP1; TFDP2; VDR; YY1.